phosphatidic acid binding
Homo sapiens, Harmonizome dataset GO Molecular Function Annotations 2023

Interacting selectively and non-covalently with phosphatidic acid, any of a class of glycerol phosphate in which both the remaining hydroxyl groups of the glycerol moiety are esterified with fatty acids. (Gene Ontology, GO_0070300)

Link: http://amigo.geneontology.org/amigo/term/GO:0070300
Set type: molecular function
Association: gene-molecular function associations from curated gene annotations
Measurement: association by literature curation

Genes (21):
ATP13A2 CIDEA CIDEC COMMD1 GRAMD1B GSDMD JPH2 MAPKAP1 MARK1 MICALL1 OPA1 PACSIN2 PITPNC1 PITPNM1 PLEKHN1 PLTP RAPGEF2 RAPGEF6 SESTD1 SMPD3 UQCC3
